Organism: Drosophila melanogaster
Source: FlyBase gene groups

Members (2):
- CG4098 (uncharacterized protein)
- spd-2 (spindle defective 2)

Gene group: Adp-ribose diphosphatases (ADPRASE)
Identifier: FBgg0001608
Parent terms: subgroup of Acid anhydride hydrolases (AAH)
